PMC2852112__F1
Homo sapiens, Harmonizome dataset PFOCR Pathway Figure Associations 2023

Scheme of the autophagy pathway (Pathway Figure Optical Character Recognition, )

Study: PMC2852112
Link: https://pfocr.wikipathways.org/figures/PMC2852112__F1.html
Set type: pathway

Genes (7):
- ATG14 (autophagy related 14)
- ATG3 (autophagy related 3)
- MTOR (mechanistic target of rapamycin kinase)
- ATG12 (autophagy related 12)
- ATG10 (autophagy related 10)
- ATG5 (autophagy related 5)
- ATG7 (autophagy related 7)
